Organism: Homo sapiens
Source: miEAA, GO Annotations indirect mature

microRNAs (163):
hsa-let-7a-2-3p, hsa-let-7a-5p, hsa-let-7d-5p, hsa-let-7g-3p, hsa-miR-1-3p, hsa-miR-101-3p, hsa-miR-103a-3p, hsa-miR-106a-5p, hsa-miR-106b-5p, hsa-miR-10a-5p, hsa-miR-122-5p, hsa-miR-1229-5p, hsa-miR-1238-3p, hsa-miR-124-3p, hsa-miR-1245a, hsa-miR-1251-3p, hsa-miR-1260b, hsa-miR-1276, hsa-miR-130a-3p, hsa-miR-130b-5p, hsa-miR-144-3p, hsa-miR-155-5p, hsa-miR-15a-5p, hsa-miR-15b-5p, hsa-miR-16-5p,
hsa-miR-17-5p, hsa-miR-185-5p, hsa-miR-186-5p, hsa-miR-190a-3p, hsa-miR-192-5p, hsa-miR-195-5p, hsa-miR-196a-5p, hsa-miR-197-3p, hsa-miR-197-5p, hsa-miR-19a-3p, hsa-miR-19b-3p, hsa-miR-205-5p, hsa-miR-20a-5p, hsa-miR-20b-5p, hsa-miR-215-5p, hsa-miR-222-3p, hsa-miR-224-3p, hsa-miR-26a-5p, hsa-miR-26b-5p, hsa-miR-297, hsa-miR-298, hsa-miR-29c-3p, hsa-miR-302b-5p, hsa-miR-302d-5p, hsa-miR-3120-3p,
hsa-miR-3122, hsa-miR-3132, hsa-miR-3153, hsa-miR-32-5p, hsa-miR-320a-3p, hsa-miR-328-3p, hsa-miR-330-5p, hsa-miR-335-5p, hsa-miR-3606-5p, hsa-miR-3620-3p, hsa-miR-3646, hsa-miR-3662, hsa-miR-3672, hsa-miR-3688-3p, hsa-miR-369-3p, hsa-miR-374a-5p, hsa-miR-374b-5p, hsa-miR-378a-3p, hsa-miR-3908, hsa-miR-3913-5p, hsa-miR-3924, hsa-miR-410-3p, hsa-miR-423-3p, hsa-miR-424-3p, hsa-miR-424-5p,
hsa-miR-425-5p, hsa-miR-4311, hsa-miR-4323, hsa-miR-4433a-5p, hsa-miR-4433b-5p, hsa-miR-4462, hsa-miR-448, hsa-miR-4484, hsa-miR-4487, hsa-miR-4495, hsa-miR-449a, hsa-miR-450a-1-3p, hsa-miR-450b-5p, hsa-miR-451a, hsa-miR-4524a-5p, hsa-miR-4524b-5p, hsa-miR-455-3p, hsa-miR-4668-5p, hsa-miR-4698, hsa-miR-4709-3p, hsa-miR-4724-5p, hsa-miR-4753-5p, hsa-miR-4786-5p, hsa-miR-484, hsa-miR-490-5p,
hsa-miR-495-3p, hsa-miR-497-5p, hsa-miR-5000-5p, hsa-miR-500a-5p, hsa-miR-5011-5p, hsa-miR-503-5p, hsa-miR-505-5p, hsa-miR-5093, hsa-miR-519d-3p, hsa-miR-520c-3p, hsa-miR-522-3p, hsa-miR-532-3p, hsa-miR-545-5p, hsa-miR-548a-3p, hsa-miR-548ad-3p, hsa-miR-548ar-3p, hsa-miR-548az-3p, hsa-miR-548e-3p, hsa-miR-548f-3p, hsa-miR-551b-5p, hsa-miR-5582-3p, hsa-miR-5584-5p, hsa-miR-567, hsa-miR-5688, hsa-miR-5692b,
hsa-miR-5692c, hsa-miR-5696, hsa-miR-579-3p, hsa-miR-582-3p, hsa-miR-582-5p, hsa-miR-583, hsa-miR-589-3p, hsa-miR-606, hsa-miR-6073, hsa-miR-646, hsa-miR-6502-3p, hsa-miR-6504-3p, hsa-miR-6513-5p, hsa-miR-655-3p, hsa-miR-664b-3p, hsa-miR-670-3p, hsa-miR-6733-5p, hsa-miR-6739-5p, hsa-miR-6760-3p, hsa-miR-6768-3p, hsa-miR-6780a-3p, hsa-miR-6838-5p, hsa-miR-6856-3p, hsa-miR-6864-3p, hsa-miR-6874-5p,
hsa-miR-6881-3p, hsa-miR-7-1-3p, hsa-miR-7-2-3p, hsa-miR-7111-3p, hsa-miR-8062, hsa-miR-8079, hsa-miR-887-5p, hsa-miR-921, hsa-miR-92a-3p, hsa-miR-92b-3p, hsa-miR-93-5p, hsa-miR-944, hsa-miR-95-5p

microRNA set: Golgi-associated vesicle (GO:0005798)
